Organism: Rattus norvegicus
Source: Alliance of Genome Resources disease annotations
Evidence codes: IEA electronic annotation

Associated genes (4):
- Cfl1 (cofilin 1): implicated via orthology, IEA based on tsr (Dme)
- Cfl2 (cofilin 2): implicated via orthology, IEA based on CFL2 (Hsa), tsr (Dme)
- Ctns (cystinosin, lysosomal cystine transporter): implicated via orthology, IEA based on ERS1 (Sce)
- Dstn (destrin, actin depolymerizing factor): implicated via orthology, IEA based on tsr (Dme)

Disease: nemaline myopathy 7
A nemaline myopathy characterized by very early onset of hypotonia and delayed motor development that has material basis in homozygous mutation in the CFL2 gene on chromosome 14q13.
Identifier: DOID:0110934
Synonyms: NEM7; nemaline myopathy 7, autosomal recessive
Parent terms: is a autosomal recessive disease; is a nemaline myopathy
